Organism: Rattus norvegicus
Source: Rat Genome Database, Mammalian Phenotype annotations

Genes whose perturbation gives this phenotype (1):
- Myc (MYC proto-oncogene, bHLH transcription factor): PMID:22842522

Phenotype: decreased fibroblast proliferation
reduction in the expansion rate of a fibroblast cell population by cell division
Identifier: MP:0011704
Synonyms: reduced fibroblast proliferation
Parent terms: is a decreased cell proliferation; is a abnormal fibroblast proliferation
